Uvssa
Mus musculus, miEAA, miRTarBase mature

microRNAs (12):
- mmu-miR-292a-5p
- mmu-miR-3470b
- mmu-miR-3471
- mmu-miR-290a-5p
- mmu-miR-1896
- mmu-miR-129-2-3p
- mmu-miR-511-5p
- mmu-miR-3064-5p
- mmu-miR-3087-3p
- mmu-miR-129-1-3p
- mmu-miR-9-5p
- mmu-miR-3085-3p
